TSG101 (tumor susceptibility 101)
Homo sapiens, TFLink, small-scale evidence

Targets (3):
- CEP55 (centrosomal protein 55): inferred by curator [TRRUST]; PMID 29087512, 18948538
- EGFR (epidermal growth factor receptor): inferred by curator [TRRUST]; PMID 19154774, 29087512
- REG4 (regenerating family member 4): inferred by curator [TRRUST]; PMID 29087512, 18643869
